PCDH19 (Homo sapiens): relations recorded in curated interaction databases

PCDH19 interacts with ANPEP (BioGRID) [PMID 34709727]; BRK1 (IntAct) [PMID 24439376]; CCDC6 (BioGRID) [PMID 32062451]; CLEC4D (BioGRID) [PMID 34709727]; DPP4 (BioGRID) [PMID 34709727]; GJA1 (BioGRID) [PMID 34079125]; IFITM1 (BioGRID) [PMID 34709727]; IFITM3 (BioGRID) [PMID 34709727]; IPPK (IntAct/BioGRID) [PMID 28514442, 33961781]; LPAR1 (BioGRID) [PMID 33961781]; NRP1 (BioGRID) [PMID 34709727]; PCDH12 (BioGRID) [PMID 33961781]; PCDHGB1 (IntAct/BioGRID) [PMID 28514442, 33961781]; PCM1 (BioGRID) [PMID 32062451]; RET (BioGRID) [PMID 32062451]; RHOB (BioGRID) [PMID 31871319]; RYK (BioGRID) [PMID 33961781]; SPSB4 (BioGRID) [PMID 33961781]; SPTAN1 (IntAct/BioGRID) [PMID 30021884]; TMPRSS11B (BioGRID) [PMID 34709727]; TMPRSS4 (BioGRID) [PMID 34709727]; TRIM66 (BioGRID) [PMID 31753913].